Organism: Homo sapiens
Source: ChEA3 tissue library, upper GI
Content: genes co-expressed with the factor in samples of this tissue

Co-expressed genes (300):
CDIPTOSP, OSTN, PLGLB2, RP11-104G3.2, RP5-937E21.8, CSPG4P5, XX-FW81066F1.2, RP11-894J14.5, SULT1A3, LRRC8B, UGT2B4, RFPL1, ZNF512, SMURF2P1, BMS1P2, MYLK4, CCDC150P1, MYH6, PSPC1P1, CNTNAP3P5, HNRNPCP7, NR2E3, EEF1DP2, PDXDC2P, NUS1P2,
AC016582.2, RP11-403I13.4, SFTA3, CAPN3, CADM3, HSFY2, SLC38A3, IGKV3OR2-268, BMS1P21, UOX, MT1DP, UBE2L4, OOSP1, CASP8AP2, PGBD4P3, DEFB109B, RP11-403P17.5, FAM238A, ANTXRLP1, OR7E28P, ENPP7P4, RBBP4P2, AKR1C8, DPPA2P4, HHATL,
CTD-2285G11.1, AP005242.1, PPP1R2P1, RP11-141C7.5, RP11-403I13.9, RP11-369J21.13, RP11-81A22.5, ANKRD20A17P, CTD-2547E10.6, WHR1B, RP11-84A14.6, CYP4A26P, AQP2, RP11-1036E20.7, HPD, AC114737.3, GPR79P, RP11-69H7.2, OR5BK1P, ACOT6, RP11-23J9.6, AC007272.3, AC096579.13, ANKRD18CP, AC003958.1,
KRT41P, RP11-404P21.9, RNY4P13, SIGLEC22P, SAA4, TRBV27, CYP4F25P, AL450992.6, RBMY2BP, NBPF5P, CLDN34, RP3-511B24.5, CH17-478G19.2, RP11-1221G12.2, OR8T1P, KRTAP5-2, TRGV2, RP11-392E22.5, AC092835.2, AC004381.8, PDZK1P1, RP11-15B24.3, RBMY2CP, RBMY2DP, AC010642.2,
HCG22, RP11-58C22.1, PRSS51, IFITM4P, RPL23AP1, SAA2-SAA4, XXBAC-BPG32J3.20, C5orf67, FAM90A12, RP11-885B4.2, FAM25BP, AGAP13P, RP11-96A1.4, RP11-262H14.11, RP11-73B2.6, RP11-50E11.2, AC131097.4, TUBA3E, SNX18P26, RP11-645C24.4, MYBPC1, TSSK1B, TMSB4XP6, BMS1P7, RP11-690I21.3,
IGKJ2, TRGV1, RP11-157L3.6, RP11-702H23.2, RP11-193F5.4, RP11-236F9.2, RP11-303G3.6, TUBA3D, PARP4P3, RP11-274B21.13, PCBP2P1, UBE2L2, TSSK2, RP11-495P10.10, RP11-65N13.6, ANTXRL, OR6E1P, OR5BT1P, RP11-55J15.2, BP-2171C21.2, RAB40AL, IGKJ1, RP5-1173I20.1, RP11-100G15.12, AC018804.6,
LDC1P, NUP210P3, RP11-231I13.2, AC027682.1, TTN, IMPA1P1, REG3G, MED28P7, IGHGP, SPDYE18, XXBAC-BPG181B23.6, RNF2P1, UMOD, OR52V1P, DRC11L, AC010547.9, SPTLC1P1, NBPF7P, AF001550.9, RP11-132M7.2, AC007389.1, BMS1P3, GRIFIN, ADAM21, GCSHP3,
RPL23AP51, OR1H1P, RP11-192N10.2, RP3-465N24.5, AC144568.4, DUXAP8, FRG2KP, DDIT4L, AP002884.2, KRT8P47, RP11-119F19.4, OR5BA1P, CTD-2313N18.7, RP11-402G3.3, TRGV3, PFN1P10, MRPS6P2, MYOT, OR6F1, CATSPERZ, RNASE2, RP11-402G3.5, AC073464.7, TRIM17, IGKJ4,
IGHE, CTC-250P20.2, CYP2G1P, C3orf85, PKD1L3, RP11-12A20.11, RP11-23J9.7, TPBGL, KCNK4, KRT37, NRN1L, AC055876.1, SIGLEC17P, DPYS, RP11-848G14.2, ZNF705EP, NLRP3P1, UBE2Q2P11, ST3GAL1P1, TRGV4, CRP, RPL29P23, STRIP1, FAM91A3P, CDRT15,
SLC25A24P1, CDRT15P1, CEACAM20, OR10AB1P, RP11-506K19.1, RP11-119D9.4, RP1-172N19.1, RP11-119J18.1, KRT18P60, CSPG4P13, ZP3RP, RBMY2AP, SIGLEC6, SYT14P1, RP13-228J13.10, RP11-343C2.9, RP11-403F21.4, TRGV5, MAGEB17, MT1CP, RP13-210D15.9, VWFP1, CALML3, BPIFB9P, SERTM2,
RP11-605P22.1, KRT18P7, UHRF2P1, HNRNPA1P7, FAM187B2P, RP11-508N22.9, RP11-723O4.3, CACNA1S, RP11-551L14.8, RP13-210D15.4, ORM1, AC012501.3, IGKV1D-33, RP11-346M5.1, PRAC2, HMGN2P27, MYH7, CLCA3P, CTD-2575K13.6, CPO, CCND2P1, SPATA20P1, TP53TG3D, ENPP7P3, RP11-474N8.9,
FGL1, RP11-613H2.1, SLC6A21P, ACSM5, RP11-184J23.2, KRT18P34, RP5-1065J22.4, AC093724.2, SCAMP1, MYADML2, OR52H2P, RP11-454P7.3, AGAP10P, EIF4BP2, MRPL35P3, RP1-172H20.4, CCDC179, LILRA3, RP11-440I14.4, C3orf80, HSD3BP5, PTPRQ, RNF126P1, RPSAP65, IFNWP19

Transcription factor: ZNF596 (zinc finger protein 596)
